GO term: serine-type carboxypeptidase activity
Species: Candida tropicalis MYA-3404
Database: Gene Ontology annotations
Description: Catalysis of the hydrolysis of a single C-terminal amino acid residue from the C-terminus of a polypeptide chain by a catalytic mechanism that involves a catalytic triad consisting of a serine nucleophile that is activated by a proton relay involving an acidic residue (e.g. aspartate or glutamate) and a basic residue (usually histidine).
Identifier: GO:0004185
Synonyms: serine carboxypeptidase activity
Parent terms: is a carboxypeptidase activity; is a serine-type exopeptidase activity
Aspect: molecular function
Evidence codes: IEA electronic annotation

Genes annotated directly: enables, IEA (4):
- CPY1 (carboxypeptidase C)
- CTRG_00505 (S10 family peptidase)
- CTRG_04891 (serine-type carboxypeptidase)
- PRC3 (carboxypeptidase C)
